HCC2218-breast
Homo sapiens, Enrichr library Achilles fitness

Set type: genes whose shRNA knockdown changes the fitness of a cancer cell line more than in other lines
Resource: http://www.broadinstitute.org/achilles

Fitness increased (139):
- ACACA (acetyl-CoA carboxylase alpha)
- ACTR3B (actin related protein 3B)
- AGTR1 (angiotensin II receptor type 1)
- ANAPC2 (anaphase promoting complex subunit 2)
- ANTXR2 (ANTXR cell adhesion molecule 2)
- BBOX1 (gamma-butyrobetaine hydroxylase 1)
- BCLAF3 (BCLAF1 and THRAP3 family member 3)
- BHLHE22 (basic helix-loop-helix family member e22)
- C1RL (complement C1r subcomponent like)
- CALN1 (calneuron 1)
- CCNB1IP1 (cyclin B1 interacting protein 1)
- CD209 (CD209 molecule)
- CETP (cholesteryl ester transfer protein)
- CHFR (checkpoint with forkhead and ring finger domains)
- CHGA (chromogranin A)
- CHST12 (carbohydrate sulfotransferase 12)
- COBL (cordon-bleu WH2 repeat protein)
- CPT1B (carnitine palmitoyltransferase 1B)
- CYP26B1 (cytochrome P450 family 26 subfamily B member 1)
- CYP2R1 (cytochrome P450 family 2 subfamily R member 1)
- DDX4 (DEAD-box helicase 4)
- DHPS (deoxyhypusine synthase)
- DNAJC6 (DnaJ heat shock protein family (Hsp40) member C6)
- DNASE1L2 (deoxyribonuclease 1 like 2)
- DPP8 (dipeptidyl peptidase 8)
- ECEL1 (endothelin converting enzyme like 1)
- EFCAB11 (EF-hand calcium binding domain 11)
- EID2 (EP300 interacting inhibitor of differentiation 2)
- EIF2D (eukaryotic translation initiation factor 2D)
- ELAVL2 (ELAV like RNA binding protein 2)
- ELMO2 (engulfment and cell motility 2)
- EPCAM (epithelial cell adhesion molecule)
- EPS8 (EGFR pathway substrate 8, signaling adaptor)
- ERCC2 (ERCC excision repair 2, TFIIH core complex helicase subunit)
- ERI1 (exoribonuclease 1)
- EXOSC2 (exosome component 2)
- F3 (coagulation factor III, tissue factor)
- FKBP9 (FKBP prolyl isomerase 9)
- FKBP9P1 (FKBP prolyl isomerase 9 pseudogene 1)
- FZD3 (frizzled class receptor 3)
- GATA6 (GATA binding protein 6)
- GGT2P (gamma-glutamyltransferase 2, pseudogene)
- GGTLC1 (gamma-glutamyltransferase light chain 1)
- GGTLC2 (gamma-glutamyltransferase light chain 2)
- GLE1 (GLE1 RNA export mediator)
- GNAI2 (G protein subunit alpha i2)
- GRIA2 (glutamate ionotropic receptor AMPA type subunit 2)
- GTPBP4 (GTP binding protein 4)
- H4C16 (H4 histone 16)
- HMSD (histocompatibility minor serpin domain containing)
- IMPG2 (interphotoreceptor matrix proteoglycan 2)
- INHBA (inhibin subunit beta A)
- INPP5F (inositol polyphosphate-5-phosphatase F)
- INSM1 (INSM transcriptional repressor 1)
- KCNJ10 (potassium inwardly rectifying channel subfamily J member 10)
- KCNJ8 (potassium inwardly rectifying channel subfamily J member 8)
- KNDC1 (kinase non-catalytic C-lobe domain containing 1)
- LENG8 (leukocyte receptor cluster member 8)
- MAP3K14 (mitogen-activated protein kinase kinase kinase 14)
- MCTS1 (MCTS1 re-initiation and release factor)
- MED16 (mediator complex subunit 16)
- MFSD11 (major facilitator superfamily domain containing 11)
- MOB3A (MOB kinase activator 3A)
- MTHFD1L (methylenetetrahydrofolate dehydrogenase (NADP+ dependent) 1 like)
- NCOR1 (nuclear receptor corepressor 1)
- NECTIN4 (nectin cell adhesion molecule 4)
- NES (nestin)
- NME1 (NME/NM23 nucleoside diphosphate kinase 1)
- NR2F6 (nuclear receptor subfamily 2 group F member 6)
- NTRK1 (neurotrophic receptor tyrosine kinase 1)
- NTRK3 (neurotrophic receptor tyrosine kinase 3)
- NUCKS1 (nuclear casein kinase and cyclin dependent kinase substrate 1)
- OR1N2 (olfactory receptor family 1 subfamily N member 2)
- OR56B1 (olfactory receptor family 56 subfamily B member 1)
- PACSIN1 (protein kinase C and casein kinase substrate in neurons 1)
- PCSK4 (proprotein convertase subtilisin/kexin type 4)
- PCSK9 (proprotein convertase subtilisin/kexin type 9)
- PDE6B (phosphodiesterase 6B)
- PGLS (6-phosphogluconolactonase)
- PGM3 (phosphoglucomutase 3)
- PHB1 (prohibitin 1)
- PHOX2A (paired like homeobox 2A)
- PLCD3 (phospholipase C delta 3)
- PLK4 (polo like kinase 4)
- PLPP2 (phospholipid phosphatase 2)
- PRCC (proline rich mitotic checkpoint control factor)
- PRKAR2A (protein kinase cAMP-dependent type II regulatory subunit alpha)
- PSIP1 (PC4 and SRSF1 interacting protein 1)
- PTGES3 (prostaglandin E synthase 3)
- RAB31 (RAB31, member RAS oncogene family)
- RAB33A (RAB33A, member RAS oncogene family)
- RAB35 (RAB35, member RAS oncogene family)
- RAB5B (RAB5B, member RAS oncogene family)
- RARS2 (arginyl-tRNA synthetase 2, mitochondrial)
- RBP4 (retinol binding protein 4)
- RETSAT (retinol saturase)
- RHAG (Rh associated glycoprotein)
- RHOB (ras homolog family member B)
- RIPK1 (receptor interacting serine/threonine kinase 1)
- RNASE4 (ribonuclease A family member 4)
- RNF138 (ring finger protein 138)
- RNF145 (ring finger protein 145)
- SCN1B (sodium voltage-gated channel beta subunit 1)
- SCN2A (sodium voltage-gated channel alpha subunit 2)
- SLAMF1 (signaling lymphocytic activation molecule family member 1)
- SLC16A5 (solute carrier family 16 member 5)
- SLC25A23 (solute carrier family 25 member 23)
- SLC25A27 (solute carrier family 25 member 27)
- SLC30A7 (solute carrier family 30 member 7)
- SLC39A1 (solute carrier family 39 member 1)
- SLC5A9 (solute carrier family 5 member 9)
- SNRPE (small nuclear ribonucleoprotein polypeptide E)
- SRP9 (signal recognition particle 9)
- SSBP2 (single stranded DNA binding protein 2)
- SSX4 (SSX family member 4)
- SSX4B (SSX family member 4B)
- SSX5 (SSX family member 5)
- SSX6P (SSX family member 6, pseudogene)
- SSX7 (SSX family member 7)
- ST6GALNAC6 (ST6 N-acetylgalactosaminide alpha-2,6-sialyltransferase 6)
- STYX (serine/threonine/tyrosine interacting protein)
- SULT4A1 (sulfotransferase family 4A member 1)
- TAS2R14 (taste 2 receptor member 14)
- TAS2R45 (taste 2 receptor member 45)
- TASP1 (taspase 1)
- TLX1 (T cell leukemia homeobox 1)
- TP53 (tumor protein p53)
- TPO (thyroid peroxidase)
- TRIM13 (tripartite motif containing 13)
- TSPO (translocator protein)
- TUBA3D (tubulin alpha 3d)
- TUBA3E (tubulin alpha 3e)
- UGT1A1 (UDP glucuronosyltransferase family 1 member A1)
- VPS28 (VPS28 subunit of ESCRT-I)
- WDR18 (WD repeat domain 18)
- WEE1 (WEE1 G2 checkpoint kinase)
- ZFP36L1 (ZFP36 like 1 zinc finger CCCH-type)
- ZNF222 (zinc finger protein 222)
- ZNF529 (zinc finger protein 529)

Fitness decreased (185):
ABCB7, ABLIM3, ACAD9, ACTB, ADSL, AK1, ARF4, ARID1B, ARNT, ATP5MF-PTCD1, ATP5PO, AURKB, B4GALNT4, BCCIP, BCR, BCS1L, BMI1, BPTF, BRCA1, CAPZB, CCNA2, CCND1, CDC25B, CDC37, CDC5L,
CDK13, CDK2, CDK4, CENPA, CHUK, COMMD3-BMI1, COMT, COPB2, COPZ1, COX11, COX4I1, CWC22, DDX19B, DHX30, DMRT3, DPEP2, DPF2, EEF1A1, EIF4G1, ELAC2, EPB41, ERBB3, ERBIN, FAF2, FBXO17,
FOXA1, FOXK1, FOXM1, G3BP2, GAK, GATAD2A, GCLM, GPR143, GPR174, GPR78, GPS1, GRHL2, GSC, H3C1, HCCS, HNRNPK, HSPA8, HSPD1, IKBKG, INSM2, IQGAP1, IRAK4, ISY1, ISY1-RAB43, JADE1,
KATNB1, KCNK4, KDM1A, KDM3B, KRAS, LRPPRC, MAST2, MCM2, MDM4, MED1, MED12, MIS18BP1, MRGPRF, MRPL38, MSMO1, MTNR1B, MTOR, MYBL1, MYBL2, NDUFA10, NDUFS1, NEK11, NUP214, NUP93, NUP98,
NUTF2, OGDH, OIP5, PEX12, PEX5, PGD, PHAX, PIK3CA, PITRM1, PNPT1, POLG2, POLR2C, POM121, POM121C, POU4F3, PPIL1, PPP1R16B, PPP2CA, PRP4K, PRPF38B, PRPF8, PRSS2, PSMB3, PSMB5, PSMD2,
PSME1, PTPN11, PTPRF, RAB6B, RANBP2, RARRES1, RBBP4, RBBP6, RBM47, RBMX, RFC1, RGL4, RING1, RPA2, RPS25, RPS6, RREB1, SBNO1, SCAP, SEC13, SEM1, SERHL, SF3A3, SF3B1, SF3B3,
SFPQ, SLC2A5, SLC6A16, SLC6A7, SMARCA5, SMARCB1, SMARCE1, SPDEF, SPEN, SRSF7, STRN4, STX4, SUPV3L1, SUZ12, SYT13, TAF8, TFAP2A, TFAP2C, TFRC, THADA, TOP2A, TOPBP1, TRPC3, TSG101, UBC,
UBE2L3, UBE3A, UBQLN4, USP10, UTP4, WNK1, YME1L1, ZC3H18, ZFP64, ZNF329
